Organism: Xenopus laevis
Source: Alliance of Genome Resources disease annotations
Evidence codes: IEA electronic annotation

Associated genes (67):
- agt.L (angiotensinogen L homeolog): implicated via orthology, IEA based on AGT (Hsa)
- agt.S (angiotensinogen S homeolog): implicated via orthology, IEA based on AGT (Hsa)
- agtr1.L (angiotensin II receptor type 1 L homeolog): implicated via orthology, IEA based on AGTR1 (Hsa)
- agtr1.S (angiotensin II receptor type 1 S homeolog): implicated via orthology, IEA based on AGTR1 (Hsa)
- b2m.L (beta-2-microglobulin L homeolog): marker via orthology, IEA based on B2M (Hsa)
- b2m.S (beta-2-microglobulin S homeolog): marker via orthology, IEA based on B2M (Hsa)
- cd40lg.L (CD40 ligand (TNF superfamily, member 5, hyper-IgM syndrome) L homeolog): marker via orthology, IEA based on CD40LG (Hsa)
- cd40lg.S (CD40 ligand (TNF superfamily, member 5, hyper-IgM syndrome) S homeolog): marker via orthology, IEA based on CD40LG (Hsa)
- cd63.L (CD63 molecule L homeolog): marker via orthology, IEA based on CD63 (Hsa)
- cd63.S (CD63 molecule S homeolog): marker via orthology, IEA based on CD63 (Hsa)
- cetp.L (cholesteryl ester transfer protein L homeolog): implicated via orthology, IEA based on CETP (Hsa)
- ctss.L (cathepsin S L homeolog): marker via orthology, IEA based on CTSS (Hsa)
- ctss.S (cathepsin S S homeolog): marker via orthology, IEA based on CTSS (Hsa)
- fgb.L (fibrinogen beta chain L homeolog): implicated via orthology, IEA based on FGB (Hsa)
- fgb.S (fibrinogen beta chain S homeolog): implicated via orthology, IEA based on FGB (Hsa)
- gnb3.L (guanine nucleotide binding protein (G protein), beta polypeptide 3 L homeolog): implicated via orthology, IEA based on GNB3 (Hsa)
- gnb3.S (guanine nucleotide binding protein (G protein), beta polypeptide 3 S homeolog): implicated via orthology, IEA based on GNB3 (Hsa)
- gstp1.L (glutathione S-transferase pi 1 L homeolog): implicated via orthology, IEA based on GSTP1 (Hsa)
- hgf.L (hepatocyte growth factor L homeolog): marker via orthology, IEA based on HGF (Hsa)
- hgf.S (hepatocyte growth factor S homeolog): marker via orthology, IEA based on HGF (Hsa)
- hspd1.L (heat shock protein family D (Hsp60) member 1 L homeolog): marker via orthology, IEA based on HSPD1 (Hsa)
- hspd1.S (heat shock protein family D (Hsp60) member 1 S homeolog): marker via orthology, IEA based on HSPD1 (Hsa)
- hspg2.L (heparan sulfate proteoglycan 2 L homeolog): marker via orthology, IEA based on HSPG2 (Hsa)
- igf1.L (insulin like growth factor 1 L homeolog): marker via orthology, IEA based on IGF1 (Hsa)
- igf1.S (insulin like growth factor 1 S homeolog): marker via orthology, IEA based on IGF1 (Hsa)
- il10.L (interleukin 10 L homeolog): marker via orthology, IEA based on IL10 (Hsa)
- il10.S (interleukin 10 S homeolog): marker via orthology, IEA based on IL10 (Hsa)
- lta.L (lymphotoxin alpha L homeolog): implicated via orthology, IEA based on LTA (Hsa)
- lta.S (lymphotoxin alpha S homeolog): implicated via orthology, IEA based on LTA (Hsa)
- lum.L (lumican L homeolog): implicated via orthology, IEA based on LUM (Hsa)
- lum.S (lumican S homeolog): implicated via orthology, IEA based on LUM (Hsa)
- mmp1.L (matrix metallopeptidase 1 L homeolog): implicated via orthology, IEA based on MMP1 (Hsa)
- mmp1.S (matrix metallopeptidase 1 S homeolog): implicated via orthology, IEA based on MMP1 (Hsa)
- mmp2.S (matrix metallopeptidase 2 S homeolog): implicated via orthology, IEA based on MMP2 (Hsa)
- mmp8.L (matrix metallopeptidase 8 L homeolog): implicated via orthology, IEA based on MMP8 (Hsa)
- mmp8.S (matrix metallopeptidase 8 S homeolog): implicated via orthology, IEA based on MMP8 (Hsa)
- mmp9.2.L (matrix metallopeptidase 9 gene 2 L homeolog): implicated via orthology, IEA based on MMP9 (Hsa)
- mmp9.2.S (matrix metallopeptidase 9 gene 2 S homeolog): implicated via orthology, IEA based on MMP9 (Hsa)
- mmp9.S (matrix metallopeptidase 9 gene 1 S homeolog): implicated via orthology, IEA based on MMP9 (Hsa)
- nampt.L (nicotinamide phosphoribosyltransferase L homeolog): marker via orthology, IEA based on NAMPT (Hsa)
- nampt.S (nicotinamide phosphoribosyltransferase S homeolog): marker via orthology, IEA based on NAMPT (Hsa)
- pappa.L (pappalysin 1 L homeolog): marker via orthology, IEA based on PAPPA (Hsa)
- pappa.S (pappalysin 1 S homeolog): marker via orthology, IEA based on PAPPA (Hsa)
- pla2g7.L (phospholipase A2 group VII L homeolog): marker via orthology, IEA based on PLA2G7 (Hsa)
- prl.2.L (prolactin, gene 2 L homeolog): implicated via orthology, IEA based on PRL (Hsa)
- prl.2.S (prolactin, gene 2 S homeolog): implicated via orthology, IEA based on PRL (Hsa)
- prl.L (prolactin, gene 1 L homeolog): implicated via orthology, IEA based on PRL (Hsa)
- prl.S (prolactin, gene 1 S homeolog): implicated via orthology, IEA based on PRL (Hsa)
- ptgis.L (prostaglandin I2 (prostacyclin) synthase L homeolog): implicated via orthology, IEA based on PTGIS (Hsa)
- serpinf1.L (serpin peptidase inhibitor, clade F (alpha-2 antiplasmin, pigment epithelium derived factor), member 1 L homeolog): implicated via orthology, IEA based on SERPINF1 (Hsa)
- sod2.L (superoxide dismutase 2 L homeolog): implicated via orthology, IEA based on SOD2 (Hsa)
- sod2.S (superoxide dismutase 2 S homeolog): implicated via orthology, IEA based on SOD2 (Hsa)
- srebf2.L (sterol regulatory element binding transcription factor 2 L homeolog): implicated via orthology, IEA based on SREBF2 (Hsa)
- srebf2.S (sterol regulatory element binding transcription factor 2 S homeolog): implicated via orthology, IEA based on SREBF2 (Hsa)
- tgfb1.L (transforming growth factor beta 1 L homeolog): marker via orthology, IEA based on TGFB1 (Hsa)
- tgfb1.S (transforming growth factor beta 1 S homeolog): marker via orthology, IEA based on TGFB1 (Hsa)
- tnfrsf11b.L (tumor necrosis factor receptor superfamily member 11b L homeolog): marker via orthology, IEA based on TNFRSF11B (Hsa)
- tnfrsf11b.S (tumor necrosis factor receptor superfamily member 11b S homeolog): marker via orthology, IEA based on TNFRSF11B (Hsa)
- ucp2.L (uncoupling protein 2 (mitochondrial, proton carrier) L homeolog): implicated via orthology, IEA based on UCP2 (Hsa)
- ucp2.S (uncoupling protein 2 (mitochondrial, proton carrier) S homeolog): implicated via orthology, IEA based on UCP2 (Hsa)
- uts2.L (urotensin 2 L homeolog): marker via orthology, IEA based on UTS2 (Hsa)
- uts2.S (urotensin 2 S homeolog): marker via orthology, IEA based on UTS2 (Hsa)
- vcam1.L (vascular cell adhesion molecule 1 L homeolog): marker via orthology, IEA based on VCAM1 (Hsa)
- vcam1.S (vascular cell adhesion molecule 1 S homeolog): marker via orthology, IEA based on VCAM1 (Hsa)
- vwf.L (von Willebrand factor L homeolog): marker via orthology, IEA based on VWF (Hsa)
- xdh.L (xanthine dehydrogenase L homeolog): implicated via orthology, IEA based on XDH (Hsa)
- xdh.S (xanthine dehydrogenase S homeolog): implicated via orthology, IEA based on XDH (Hsa)

Further genes annotated to more specific terms (22):
acta2.L acta2.S ano1.L ano1.S f2.L f2.S f3.L f3.S fabp2.L fabp2.S gucy1a1.L gucy1a1.S mhc1-uaa.L mmp3.L mthfr.L mthfr.S nos3.L phactr1.L phactr1.S rnf213.L timp2.L timp2.S

Disease: carotid artery disease
Pathological conditions involving the CAROTID ARTERIES, including the common, internal, and external carotid arteries. ATHEROSCLEROSIS and TRAUMA are relatively frequent causes of carotid artery pathology.
Identifier: DOID:3407
Synonyms: Carotid Arterial Disease; Carotid Arterial Diseases; carotid artery diseases; Carotid Artery Disorder; Carotid Artery Disorders; Carotid Atherosclerotic Disease
Parent terms: is a artery disease; is a cerebrovascular disease
Child terms with annotated genes: carotid stenosis (13); Moyamoya disease (13); carotid artery thrombosis (2)
